Gene list: TG(20:2n6/22:0/18:3(9Z,12Z,15Z))
Species: Homo sapiens
Database: Harmonizome dataset HMDB Metabolites of Enzymes
Link: http://www.hmdb.ca/metabolites/HMDB53335
Set type: metabolite
Association: protein-metabolite associations by manual literature curation
Measurement: association by literature curation

Genes (34):
- PNPLA3 (patatin like domain 3, 1-acylglycerol-3-phosphate O-acyltransferase)
- CD36 (CD36 molecule (CD36 blood group))
- APOA4 (apolipoprotein A4)
- CEL (carboxyl ester lipase)
- LIPE (lipase E, hormone sensitive type)
- APOA5 (apolipoprotein A5)
- P4HB (prolyl 4-hydroxylase subunit beta)
- LIPA (lipase A, lysosomal acid type)
- CETP (cholesteryl ester transfer protein)
- APOE (apolipoprotein E)
- APOA1 (apolipoprotein A1)
- MOGAT1 (monoacylglycerol O-acyltransferase 1)
- DGAT2 (diacylglycerol O-acyltransferase 2)
- APOB (apolipoprotein B)
- PNLIP (pancreatic lipase)
- CPT1B (carnitine palmitoyltransferase 1B)
- CPT1A (carnitine palmitoyltransferase 1A)
- PLB1 (phospholipase B1)
- MGLL (monoglyceride lipase)
- LIPF (lipase F, gastric type)
- APOC3 (apolipoprotein C3)
- PNLIPRP1 (pancreatic lipase related protein 1)
- PNLIPRP2 (pancreatic lipase related protein 2 (gene/pseudogene))
- LIPC (lipase C, hepatic type)
- CES1 (carboxylesterase 1)
- SLC27A1 (solute carrier family 27 member 1)
- DGAT1 (diacylglycerol O-acyltransferase 1)
- CPT2 (carnitine palmitoyltransferase 2)
- MTTP (microsomal triglyceride transfer protein)
- LIPG (lipase G, endothelial type)
- PNPLA4 (patatin like domain 4, phospholipase and triacylglycerol lipase)
- LPL (lipoprotein lipase)
- MOGAT2 (monoacylglycerol O-acyltransferase 2)
- MOGAT3 (monoacylglycerol O-acyltransferase 3)
